Organism: Homo sapiens
Source: MSigDB 2026.2.Hs, GO molecular function

Members (22):
- ZNG1A (Zn regulated GTPase metalloprotein activator 1A)
- PARK7 (Parkinsonism associated deglycase)
- SCO1 (synthesis of cytochrome C oxidase 1)
- ZNG1E (Zn regulated GTPase metalloprotein activator 1E)
- ATOX1 (antioxidant 1 copper chaperone)
- CCS (copper chaperone for superoxide dismutase)
- NUBP1 (NUBP iron-sulfur cluster assembly factor 1, cytosolic)
- FXN (frataxin)
- NUBP2 (NUBP iron-sulfur cluster assembly factor 2, cytosolic)
- SCO2 (synthesis of cytochrome C oxidase 2)
- ATP7A (ATPase copper transporting alpha)
- ZNG1F (Zn regulated GTPase metalloprotein activator 1F)
- GLRX3 (glutaredoxin 3)
- COX11 (cytochrome c oxidase copper chaperone COX11)
- ZNG1C (Zn regulated GTPase metalloprotein activator 1C)
- ZNG1B (Zn regulated GTPase metalloprotein activator 1B)
- TF (transferrin)
- DPH3 (diphthamide biosynthesis 3)
- ISCU (iron-sulfur cluster assembly enzyme)
- NUBPL (NUBP iron-sulfur cluster assembly factor, mitochondrial)
- COX17 (cytochrome c oxidase copper chaperone COX17)
- GLRX5 (glutaredoxin 5)

Gene list: GOMF_METALLOCHAPERONE_ACTIVITY
metallochaperone activity
Exact source: GO:0016530
